Organism: Rattus norvegicus
Source: Rat Genome Database Pathway Ontology annotations
Evidence codes: ISO sequence orthology

Genes annotated directly: ISO from SMPDB (21):
Aco2 Cs Dlat Dld Dlst Fh Idh3a Idh3b Idh3g Mdh2 Mpc1 Ogdh Pc Pdha1 Pdhb Sdha Sdhb Sdhc Sdhd Suclg1 Suclg2

Pathway: fumaric aciduria pathway
A severe autosomal recessive metabolic disorder resulting from defects in the fumarate hydratase enzyme and manifesting in early-onset hypotonia, psychomotor and brain abnormalities.
Identifier: PW:0002098
Synonyms: fumaric aciduria disease pathway
Parent terms: is a inborn error of metabolism pathway; is a muscle hypotonia disorder pathway
